ANL2 binding targets
Arabidopsis thaliana, Plant Cistrome DAP-seq (O'Malley et al. 2016)

Family: HB
Product: Homeobox-leucine zipper family protein / lipid-binding START domain-containing protein
GEO sample: GSM1925325
Assay: DAP-seq on native, methylated leaf genomic DNA
Peaks: 8312
Target rule: peak summit from 1,000 bp upstream to 200 bp downstream of the gene start

Genes with a peak near their start (3101):
4CL1, AAE12, AAE13, AAP1, AAP6, AAP8, AAPT2, ABC4, ABCA2, ABCB1, ABCB12, ABCB19, ABCB7, ABCC10, ABCC11, ABCC12, ABCC14, ABCE1, ABCG11, ABCG12, ABCG15, ABCG18, ABCG19, ABCG23, ABCG25,
ABCG32, ABCG39, ABI1, ABI2, ABIL1, ABIL3, ABIL4, ABO3, ABR1, ACA11, ACA2, ACA8, ACD11, ACLA-1, ACO3, ACP3, ACR4, ACS5, ACT9, ADF9, ADH1, ADK1, ADT4, AFH14, AFP1,
AFP3, AGD1, AGG2, AGG3, AGK2, AGL16, AGL21, AGL23, AGL26, AGL42, AGL48, AGL54, AGL78, AGL92, AGL95, AGL96, AGO4, AGO5, AGO7, AGP1, AGP14, AGP15, AGP20, AGP24, AGP30,
AGP41, AHL20, AIG1, AIR9, AKR4C8, AL6, ALA3, AlaAT1, ALB1, ALD1, ALDH3F1, ALDH3H1, ALMT9, ALPHA DOX2, AME3, AMR1, AMT1;2, AN3, ANAC087, ANN6, ANNAT3, ANNAT4, ANNAT7, AO, AOP1,
AP4.3A, APC10, APC11, APEM9, APG9, APK, APR1, APRL6, APRR2, APRR6, APS4, AR781, ARA4, ARAB-1, ARC3, ARF13, ARF16, ARF17, ARF19, ARF8, ARF9, ARFA1F, ARI12, ARI14, ARI9,
ARO4, ARPN, ASD2, ASG2, ASHH4, ASL1, ASL15, ASL5, ASP1, ASY1, AT-HSFA5, AT-HSFB2B, AT1G01170, AT1G01180, AT1G01500, AT1G01540, AT1G01710, AT1G01800, AT1G01830, AT1G01840, AT1G01990, AT1G02070, AT1G02074, AT1G02080, AT1G02210,
AT1G02350, AT1G02660, AT1G02670, AT1G02700, AT1G02770, AT1G02810, AT1G02960, AT1G03890, AT1G04171, AT1G04200, AT1G04230, AT1G04445, AT1G04560, AT1G04650, AT1G04780, AT1G04790, AT1G04990, AT1G05270, AT1G05280, AT1G05310, AT1G05320, AT1G05370, AT1G05410, AT1G05540, AT1G05710,
AT1G05805, AT1G05970, AT1G05990, AT1G06002, AT1G06030, AT1G06100, AT1G07135, AT1G07680, AT1G07750, AT1G08580, AT1G08910, AT1G08985, AT1G09580, AT1G09935, AT1G10000, AT1G10390, AT1G10490, AT1G10745, AT1G10747, AT1G10850, AT1G11010, AT1G11020, AT1G11100, AT1G11110, AT1G11145,
AT1G11185, AT1G11380, AT1G11540, AT1G11592, AT1G11593, AT1G11655, AT1G11780, AT1G11850, AT1G11950, AT1G12850, AT1G12855, AT1G13130, AT1G13230, AT1G13390, AT1G13607, AT1G13609, AT1G13610, AT1G13680, AT1G13930, AT1G13940, AT1G14180, AT1G14210, AT1G14240, AT1G14390, AT1G14430,
AT1G14460, AT1G14470, AT1G14580, AT1G15002, AT1G15010, AT1G15270, AT1G15280, AT1G15400, AT1G15600, AT1G15620, AT1G16500, AT1G16515, AT1G16520, AT1G16750, AT1G16930, AT1G17080, AT1G17090, AT1G17310, AT1G17350, AT1G17400, AT1G17410, AT1G17744, AT1G17940, AT1G18130, AT1G18270,
AT1G18290, AT1G18340, AT1G18390, AT1G18470, AT1G18850, AT1G18950, AT1G19160, AT1G19230, AT1G19320, AT1G19450, AT1G19680, AT1G19710, AT1G19835, AT1G19900, AT1G20240, AT1G20250, AT1G20360, AT1G20370, AT1G20690, AT1G20823, AT1G20880, AT1G20970, AT1G21050, AT1G21060, AT1G21440,
AT1G21590, AT1G21670, AT1G21695, AT1G22000, AT1G22060, AT1G22410, AT1G22420, AT1G23040, AT1G23100, AT1G23201, AT1G23205, AT1G23220, AT1G23340, AT1G23350, AT1G23500, AT1G23560, AT1G23780, AT1G23790, AT1G24210, AT1G24420, AT1G26270, AT1G26290, AT1G26460, AT1G26680, AT1G26773,
AT1G26795, AT1G26799, AT1G26880, AT1G26890, AT1G26970, AT1G27100, AT1G27210, AT1G27220, AT1G27250, AT1G27850, AT1G28007, AT1G28080, AT1G28135, AT1G28240, AT1G28680, AT1G28815, AT1G28820, AT1G29020, AT1G29025, AT1G29160, AT1G29290, AT1G29620, AT1G29670, AT1G29720, AT1G29760,
AT1G29870, AT1G29980, AT1G30090, AT1G30130, AT1G30170, AT1G30200, AT1G30320, AT1G30470, AT1G30680, AT1G30690, AT1G30790, AT1G30800, AT1G30820, AT1G30860, AT1G30920, AT1G31040, AT1G31130, AT1G31175, AT1G31319, AT1G31690, AT1G31720, AT1G31920, AT1G32190, AT1G32260, AT1G32290,
AT1G32337, AT1G32360, AT1G32470, AT1G32700, AT1G33020, AT1G33055, AT1G33607, AT1G33610, AT1G33770, AT1G33780, AT1G34020, AT1G34050, AT1G34300, AT1G34320, AT1G34470, AT1G34520, AT1G34640, AT1G34770, AT1G35461, AT1G35510, AT1G35614, AT1G35630, AT1G35830, AT1G36030, AT1G36050,
AT1G36310, AT1G36390, AT1G36950, AT1G37162, AT1G42430, AT1G42525, AT1G43000, AT1G43320, AT1G43330, AT1G43580, AT1G43610, AT1G43630, AT1G43666, AT1G43900, AT1G44674, AT1G44820, AT1G44940, AT1G44960, AT1G45010, AT1G45150, AT1G45207, AT1G45545, AT1G47340, AT1G47389, AT1G47470,
AT1G47730, AT1G47740, AT1G47765, AT1G47786, AT1G47810, AT1G47820, AT1G47900, AT1G48095, AT1G48100, AT1G48190, AT1G48195, AT1G48230, AT1G48390, AT1G48490, AT1G48745, AT1G48800, AT1G48953, AT1G48960, AT1G49050, AT1G49290, AT1G49560, AT1G49580, AT1G49700, AT1G49750, AT1G49790,
AT1G49900, AT1G49980, AT1G50050, AT1G50450, AT1G50630, AT1G50650, AT1G50970, AT1G51030, AT1G51090, AT1G51130, AT1G51210, AT1G51300, AT1G51805, AT1G51830, AT1G51870, AT1G52100, AT1G52155, AT1G52180, AT1G52190, AT1G52325, AT1G52330, AT1G52460, AT1G52560, AT1G52695, AT1G52750,
AT1G52860, AT1G52870, AT1G52910, AT1G53025, AT1G53035, AT1G53050, AT1G53100, AT1G53110, AT1G53190, AT1G53200, AT1G53210, AT1G53282, AT1G53285, AT1G53290, AT1G53340, AT1G53345, AT1G53430, AT1G53635, AT1G53640, AT1G54010, AT1G54410, AT1G54420, AT1G54440, AT1G54445, AT1G54500,
AT1G54610, AT1G54650, AT1G55207, AT1G55260, AT1G55270, AT1G55360, AT1G55525, AT1G55550, AT1G55700, AT1G56150, AT1G56385, AT1G56630, AT1G56690, AT1G57565, AT1G57580, AT1G57590, AT1G57760, AT1G57777, AT1G57780, AT1G58110, AT1G58265, AT1G58310, AT1G58400, AT1G59453, AT1G59550,
AT1G59800, AT1G59833, AT1G59835, AT1G59910, AT1G60010, AT1G60130, AT1G60410, AT1G60750, AT1G60760, AT1G60783, AT1G61060, AT1G61065, AT1G61180, AT1G61330, AT1G61670, AT1G61900, AT1G61930, AT1G62220, AT1G62330, AT1G62370, AT1G62660, AT1G62760, AT1G62770, AT1G62970, AT1G62975,
AT1G63190, AT1G63300, AT1G63430, AT1G63470, AT1G63480, AT1G64405, AT1G64420, AT1G64430, AT1G64450, AT1G64625, AT1G64710, AT1G64830, AT1G64840, AT1G65010, AT1G65110, AT1G65180, AT1G65550, AT1G65920, AT1G66020, AT1G66045, AT1G66080, AT1G66090, AT1G66310, AT1G66330, AT1G66460,
AT1G66475, AT1G66540, AT1G66852, AT1G66880, AT1G66900, AT1G67025, AT1G67050, AT1G67060, AT1G67210, AT1G67270, AT1G67280, AT1G67300, AT1G67325, AT1G67330, AT1G67350, AT1G67390, AT1G67510, AT1G67780, AT1G67820, AT1G67865, AT1G68185, AT1G68250, AT1G68270, AT1G68390, AT1G68500,
AT1G68526, AT1G68600, AT1G68620, AT1G68770, AT1G68820, AT1G68920, AT1G69060, AT1G69080, AT1G69090, AT1G69100, AT1G69420, AT1G69550, AT1G69572, AT1G69890, AT1G70050, AT1G70080, AT1G70150, AT1G70770, AT1G70790, AT1G70900, AT1G71110, AT1G71140, AT1G71320, AT1G71450, AT1G71691,
AT1G71710, AT1G71870, AT1G71900, AT1G71980, AT1G72200, AT1G72210, AT1G72240, AT1G72350, AT1G72410, AT1G72510, AT1G72580, AT1G72590, AT1G72700, AT1G72730, AT1G72852, AT1G72855, AT1G73200, AT1G73210, AT1G73350, AT1G73600, AT1G73630, AT1G73950, AT1G74150, AT1G74490, AT1G74770,
AT1G74780, AT1G74870, AT1G74990, AT1G75090, AT1G75290, AT1G75388, AT1G75717, AT1G75891, AT1G75900, AT1G75970, AT1G76010, AT1G76050, AT1G76110, AT1G76510, AT1G76620, AT1G76660, AT1G76892, AT1G76980, AT1G77280, AT1G77310, AT1G77525, AT1G77580, AT1G77650, AT1G77655, AT1G77682,
AT1G77700, AT1G77770, AT1G77790, AT1G77800, AT1G77830, AT1G77840, AT1G78060, AT1G78170, AT1G78230, AT1G78310, AT1G78460, AT1G78476, AT1G78500, AT1G78560, AT1G78810, AT1G79130, AT1G79150, AT1G79160, AT1G79170, AT1G79660, AT1G79970, AT1G80120, AT1G80380, AT1G80450, AT1G80470,
AT1G80540, AT1G80910, AT2G01023, AT2G01460, AT2G01560, AT2G01667, AT2G01690, AT2G01818, AT2G01900, AT2G02690, AT2G02780, AT2G02870, AT2G03010, AT2G03300, AT2G03560, AT2G03667, AT2G03821, AT2G03980, AT2G04045, AT2G04066, AT2G04080, AT2G04100, AT2G04280, AT2G04305, AT2G04675,
AT2G04680, AT2G04920, AT2G05120, AT2G05220, AT2G05410, AT2G05590, AT2G05632, AT2G05635, AT2G05812, AT2G05914, AT2G05970, AT2G06040, AT2G06090, AT2G09388, AT2G10537, AT2G10921, AT2G11200, AT2G11462, AT2G11852, AT2G11910, AT2G12646, AT2G13150, AT2G13690, AT2G13900, AT2G14060,
AT2G14070, AT2G14510, AT2G14710, AT2G14835, AT2G14846, AT2G15025, AT2G15260, AT2G15440, AT2G15555, AT2G15670, AT2G15740, AT2G16200, AT2G16250, AT2G16505, AT2G16575, AT2G17000, AT2G17590, AT2G17600, AT2G17760, AT2G17850, AT2G17960, AT2G18010, AT2G18070, AT2G18360, AT2G18490,
AT2G18560, AT2G19240, AT2G19360, AT2G19390, AT2G19410, AT2G19970, AT2G20050, AT2G20100, AT2G20210, AT2G20230, AT2G20390, AT2G20400, AT2G20465, AT2G20595, AT2G20597, AT2G20605, AT2G20619, AT2G20620, AT2G21210, AT2G21235, AT2G21300, AT2G21420, AT2G21727, AT2G22070, AT2G22145,
AT2G22160, AT2G22340, AT2G22420, AT2G22530, AT2G22802, AT2G22900, AT2G22930, AT2G22940, AT2G22955, AT2G23210, AT2G23360, AT2G23540, AT2G23672, AT2G23690, AT2G23755, AT2G23780, AT2G24060, AT2G24205, AT2G24360, AT2G24755, AT2G25150, AT2G25185, AT2G25260, AT2G25270, AT2G25300,
AT2G25305, AT2G25370, AT2G25450, AT2G25482, AT2G25520, AT2G25560, AT2G25625, AT2G25640, AT2G26110, AT2G26120, AT2G26190, AT2G26230, AT2G26267, AT2G26810, AT2G27700, AT2G27710, AT2G27930, AT2G27950, AT2G28010, AT2G28020, AT2G28040, AT2G28080, AT2G28400, AT2G28410, AT2G28450,
AT2G28460, AT2G28490, AT2G28507, AT2G28540, AT2G28625, AT2G28680, AT2G28690, AT2G28810, AT2G29040, AT2G29360, AT2G29430, AT2G29500, AT2G29510, AT2G29780, AT2G29800, AT2G30000, AT2G30032, AT2G30220, AT2G30300, AT2G30460, AT2G30810, AT2G30820, AT2G30960, AT2G31040, AT2G31050,
AT2G31100, AT2G31370, AT2G31432, AT2G31690, AT2G31730, AT2G31940, AT2G32360, AT2G32430, AT2G32450, AT2G32500, AT2G32550, AT2G32600, AT2G32750, AT2G32820, AT2G32970, AT2G33006, AT2G33010, AT2G33490, AT2G33509, AT2G33620, AT2G33630, AT2G33640, AT2G33710, AT2G34350, AT2G34670,
AT2G34820, AT2G34890, AT2G35070, AT2G35540, AT2G35637, AT2G35765, AT2G35859, AT2G36026, AT2G36325, AT2G36440, AT2G36860, AT2G36930, AT2G37130, AT2G37610, AT2G37750, AT2G37910, AT2G38000, AT2G38010, AT2G38500, AT2G38510, AT2G38544, AT2G38550, AT2G38890, AT2G38970, AT2G39020,
AT2G39130, AT2G39300, AT2G39390, AT2G39400, AT2G39520, AT2G39851, AT2G39870, AT2G39975, AT2G39980, AT2G40130, AT2G40260, AT2G40530, AT2G40560, AT2G40570, AT2G40745, AT2G40760, AT2G40910, AT2G40980, AT2G40995, AT2G41050, AT2G41060, AT2G41090, AT2G41170, AT2G41225, AT2G41233,
AT2G41380, AT2G41920, AT2G42030, AT2G42080, AT2G42110, AT2G42470, AT2G42885, AT2G42930, AT2G43260, AT2G43440, AT2G43445, AT2G43800, AT2G43850, AT2G43880, AT2G43890, AT2G44250, AT2G44304, AT2G44410, AT2G44500, AT2G44581, AT2G45700, AT2G45710, AT2G45820, AT2G46040, AT2G46050,
AT2G46140, AT2G46150, AT2G46160, AT2G46520, AT2G46550, AT2G46662, AT2G46787, AT2G46930, AT2G47480, AT2G47485, AT2G47660, AT2G47670, AT3G01185, AT3G01250, AT3G01516, AT3G01930, AT3G02100, AT3G02270, AT3G02290, AT3G02880, AT3G03100, AT3G03230, AT3G03400, AT3G03580, AT3G03680,
AT3G03828, AT3G03870, AT3G04050, AT3G04250, AT3G04850, AT3G04854, AT3G05000, AT3G05165, AT3G05170, AT3G05220, AT3G05470, AT3G05860, AT3G06090, AT3G06130, AT3G06330, AT3G06410, AT3G06770, AT3G06990, AT3G07270, AT3G07660, AT3G07670, AT3G07730, AT3G07870, AT3G07950, AT3G08530,
AT3G08680, AT3G08990, AT3G09140, AT3G09735, AT3G09830, AT3G09950, AT3G09960, AT3G10030, AT3G10035, AT3G10290, AT3G10300, AT3G10585, AT3G10900, AT3G11230, AT3G11310, AT3G11320, AT3G11385, AT3G11390, AT3G11490, AT3G11860, AT3G11880, AT3G12830, AT3G12910, AT3G13000, AT3G13370,
AT3G13435, AT3G13437, AT3G13510, AT3G13590, AT3G13594, AT3G13610, AT3G13650, AT3G13760, AT3G14220, AT3G14260, AT3G14380, AT3G14490, AT3G14540, AT3G14560, AT3G14960, AT3G15055, AT3G15070, AT3G15080, AT3G15115, AT3G15250, AT3G15260, AT3G15350, AT3G15518, AT3G15530, AT3G15536,
AT3G15720, AT3G15810, AT3G15960, AT3G16080, AT3G16160, AT3G16370, AT3G16432, AT3G16510, AT3G16680, AT3G16780, AT3G16840, AT3G16850, AT3G16895, AT3G16900, AT3G17155, AT3G17160, AT3G17225, AT3G17265, AT3G17400, AT3G17550, AT3G17560, AT3G17570, AT3G17740, AT3G17750, AT3G18900,
AT3G18952, AT3G19055, AT3G19100, AT3G19200, AT3G19370, AT3G19410, AT3G19895, AT3G19970, AT3G20030, AT3G20460, AT3G20870, AT3G21100, AT3G21170, AT3G21300, AT3G21310, AT3G21450, AT3G21690, AT3G21770, AT3G21940, AT3G21960, AT3G22072, AT3G22180, AT3G22260, AT3G22421, AT3G22800,
AT3G22910, AT3G22968, AT3G22970, AT3G23040, AT3G23060, AT3G23255, AT3G23450, AT3G23540, AT3G23750, AT3G23850, AT3G24068, AT3G24070, AT3G24420, AT3G24460, AT3G24490, AT3G24513, AT3G24670, AT3G24690, AT3G24740, AT3G24790, AT3G25210, AT3G25270, AT3G25280, AT3G25400, AT3G25680,
AT3G25700, AT3G25750, AT3G25910, AT3G26000, AT3G26010, AT3G26050, AT3G26450, AT3G26590, AT3G26610, AT3G26720, AT3G26742, AT3G26910, AT3G26920, AT3G27150, AT3G27200, AT3G27250, AT3G27290, AT3G27320, AT3G27325, AT3G27390, AT3G27473, AT3G27570, AT3G27610, AT3G27800, AT3G28310,
AT3G28440, AT3G28490, AT3G28500, AT3G28520, AT3G28660, AT3G28670, AT3G28690, AT3G28760, AT3G28770, AT3G28900, AT3G29033, AT3G29140, AT3G29152, AT3G29410, AT3G29740, AT3G29760, AT3G29800, AT3G30580, AT3G30730, AT3G30841, AT3G30845, AT3G31430, AT3G32036, AT3G32050, AT3G32052,
AT3G32160, AT3G32980, AT3G42660, AT3G42970, AT3G43110, AT3G43180, AT3G43402, AT3G43580, AT3G43670, AT3G43930, AT3G43980, AT3G44160, AT3G44820, AT3G44830, AT3G44950, AT3G45243, AT3G45252, AT3G45470, AT3G45555, AT3G45620, AT3G45690, AT3G45840, AT3G45850, AT3G45851, AT3G45950,
AT3G45955, AT3G45990, AT3G46310, AT3G46600, AT3G46610, AT3G46680, AT3G46850, AT3G46890, AT3G46901, AT3G47030, AT3G47580, AT3G47910, AT3G47920, AT3G48205, AT3G48208, AT3G48237, AT3G48240, AT3G48298, AT3G48460, AT3G48760, AT3G48950, AT3G49040, AT3G49115, AT3G49300, AT3G49305,
AT3G49350, AT3G49440, AT3G49550, AT3G49710, AT3G49810, AT3G49980, AT3G50020, AT3G50150, AT3G50170, AT3G50180, AT3G50200, AT3G50620, AT3G50695, AT3G50710, AT3G50780, AT3G50810, AT3G50925, AT3G51010, AT3G51150, AT3G51940, AT3G51950, AT3G52550, AT3G52710, AT3G52860, AT3G52870,
AT3G52920, AT3G53040, AT3G53400, AT3G53402, AT3G53550, AT3G54000, AT3G54200, AT3G54240, AT3G54450, AT3G54550, AT3G54780, AT3G55020, AT3G55390, AT3G55420, AT3G55566, AT3G55573, AT3G55580, AT3G55590, AT3G56230, AT3G56260, AT3G56270, AT3G56310, AT3G56370, AT3G56520, AT3G56590,
AT3G56810, AT3G57160, AT3G57200, AT3G57280, AT3G57790, AT3G57800, AT3G57960, AT3G58000, AT3G58240, AT3G58300, AT3G58570, AT3G59020, AT3G59068, AT3G59170, AT3G59290, AT3G59480, AT3G59650, AT3G59680, AT3G59710, AT3G59765, AT3G59850, AT3G59870, AT3G59950, AT3G60110, AT3G60238,
AT3G60420, AT3G60580, AT3G60647, AT3G60650, AT3G60700, AT3G60770, AT3G60780, AT3G61118, AT3G61200, AT3G61290, AT3G61480, AT3G61550, AT3G61610, AT3G61700, AT3G61723, AT3G61900, AT3G61947, AT3G61960, AT3G62000, AT3G62010, AT3G62060, AT3G62070, AT3G62080, AT3G62220, AT3G62336,
AT3G62499, AT3G62570, AT3G62790, AT3G62940, AT3G62950, AT4G00124, AT4G00130, AT4G00290, AT4G00300, AT4G00390, AT4G00610, AT4G00755, AT4G00872, AT4G00890, AT4G00905, AT4G00910, AT4G00955, AT4G01020, AT4G01330, AT4G01390, AT4G01400, AT4G01410, AT4G01455, AT4G01580, AT4G01925,
AT4G02100, AT4G02120, AT4G02170, AT4G02340, AT4G02660, AT4G02690, AT4G02715, AT4G02910, AT4G02920, AT4G03811, AT4G03965, AT4G04960, AT4G04985, AT4G05140, AT4G05160, AT4G05630, AT4G07675, AT4G08263, AT4G08520, AT4G08530, AT4G08550, AT4G08555, AT4G08570, AT4G08630, AT4G08640,
AT4G08869, AT4G09170, AT4G09630, AT4G09690, AT4G09930, AT4G10190, AT4G10200, AT4G10210, AT4G10220, AT4G10330, AT4G10360, AT4G10390, AT4G10450, AT4G10480, AT4G10490, AT4G10603, AT4G10695, AT4G10700, AT4G10845, AT4G10895, AT4G10910, AT4G10970, AT4G11000, AT4G11430, AT4G11750,
AT4G11860, AT4G11870, AT4G11930, AT4G11940, AT4G12210, AT4G12432, AT4G12490, AT4G12540, AT4G12617, AT4G12820, AT4G12825, AT4G13360, AT4G13370, AT4G13495, AT4G13530, AT4G13575, AT4G13690, AT4G13990, AT4G14050, AT4G14290, AT4G14300, AT4G14730, AT4G14746, AT4G14930, AT4G15040,
AT4G15056, AT4G15060, AT4G15061, AT4G15080, AT4G15120, AT4G15160, AT4G15450, AT4G15460, AT4G15730, AT4G15930, AT4G15960, AT4G15970, AT4G16165, AT4G16200, AT4G16220, AT4G16360, AT4G16442, AT4G16560, AT4G16765, AT4G17020, AT4G17080, AT4G17483, AT4G17810, AT4G17975, AT4G18280,
AT4G18340, AT4G18570, AT4G18650, AT4G18850, AT4G18970, AT4G19220, AT4G19380, AT4G19430, AT4G19440, AT4G19450, AT4G19500, AT4G19940, AT4G20150, AT4G20160, AT4G20200, AT4G20790, AT4G20830, AT4G20930, AT4G21060, AT4G21250, AT4G21895, AT4G21910, AT4G21926, AT4G21970, AT4G22214,
AT4G22250, AT4G22430, AT4G22440, AT4G22460, AT4G22660, AT4G22666, AT4G22750, AT4G22758, AT4G22770, AT4G22870, AT4G23000, AT4G23090, AT4G23490, AT4G23730, AT4G23740, AT4G23780, AT4G24026, AT4G25170, AT4G26055, AT4G26060, AT4G26280, AT4G26288, AT4G26460, AT4G26470, AT4G26630,
AT4G27480, AT4G28360, AT4G28770, AT4G28775, AT4G28780, AT4G28840, AT4G28940, AT4G29020, AT4G29033, AT4G29035, AT4G29310, AT4G29440, AT4G29590, AT4G29600, AT4G29690, AT4G30020, AT4G30090, AT4G30400, AT4G30990, AT4G31320, AT4G31630, AT4G31640, AT4G31680, AT4G31930, AT4G32230,
AT4G32240, AT4G32290, AT4G32295, AT4G32370, AT4G32390, AT4G32440, AT4G32640, AT4G32800, AT4G33150, AT4G33310, AT4G33400, AT4G33700, AT4G33710, AT4G33820, AT4G34588, AT4G34600, AT4G34800, AT4G35240, AT4G35510, AT4G35710, AT4G35840, AT4G35850, AT4G36510, AT4G36550, AT4G36560,
AT4G36850, AT4G36960, AT4G36970, AT4G37030, AT4G37440, AT4G37480, AT4G37690, AT4G37860, AT4G37950, AT4G38310, AT4G38670, AT4G38810, AT4G38860, AT4G39020, AT4G39170, AT4G39195, AT4G39670, AT4G39700, AT4G39760, AT4G39820, AT4G39830, AT4G39840, AT4G39900, AT4G39970, AT4G40011,
AT59, AT5G01075, AT5G01090, AT5G01300, AT5G01320, AT5G01365, AT5G01734, AT5G01740, AT5G01860, AT5G01881, AT5G02170, AT5G02330, AT5G02350, AT5G02360, AT5G02370, AT5G02530, AT5G02540, AT5G02550, AT5G02580, AT5G02590, AT5G02650, AT5G02890, AT5G03010, AT5G03330, AT5G03600,
AT5G03930, AT5G04020, AT5G04347, AT5G04460, AT5G04520, AT5G04830, AT5G04840, AT5G04860, AT5G05030, AT5G05240, AT5G05330, AT5G05450, AT5G06020, AT5G06050, AT5G06270, AT5G06330, AT5G06350, AT5G06560, AT5G06670, AT5G06740, AT5G06800, AT5G07225, AT5G07230, AT5G07330, AT5G07620,
AT5G07820, AT5G08139, AT5G08200, AT5G08360, AT5G08390, AT5G08450, AT5G08460, AT5G08505, AT5G08510, AT5G10150, AT5G10160, AT5G10310, AT5G10370, AT5G10560, AT5G10660, AT5G10770, AT5G11000, AT5G11080, AT5G11310, AT5G11412, AT5G11460, AT5G11650, AT5G12350, AT5G13090, AT5G13310,
AT5G13400, AT5G13780, AT5G13825, AT5G14210, AT5G14230, AT5G14290, AT5G14410, AT5G14430, AT5G15320, AT5G15740, AT5G15750, AT5G15910, AT5G16040, AT5G16160, AT5G16230, AT5G16235, AT5G16240, AT5G16590, AT5G16640, AT5G16680, AT5G17233, AT5G17470, AT5G17660, AT5G17670, AT5G17720,
AT5G17730, AT5G17820, AT5G17830, AT5G18420, AT5G18490, AT5G18500, AT5G18610, AT5G19110, AT5G19120, AT5G19340, AT5G19580, AT5G19590, AT5G19830, AT5G20030, AT5G20050, AT5G20550, AT5G20885, AT5G21940, AT5G21950, AT5G22090, AT5G22140, AT5G22150, AT5G22200, AT5G22270, AT5G22310,
AT5G22430, AT5G22560, AT5G22780, AT5G22791, AT5G22990, AT5G23110, AT5G23212, AT5G23390, AT5G23680, AT5G23690, AT5G23710, AT5G24000, AT5G24010, AT5G24180, AT5G24190, AT5G24210, AT5G24230, AT5G24316, AT5G24320, AT5G24430, AT5G24460, AT5G24790, AT5G25270, AT5G25400, AT5G25410,
AT5G25415, AT5G26090, AT5G26270, AT5G26770, AT5G26840, AT5G26890, AT5G27606, AT5G27850, AT5G27930, AT5G28040, AT5G28150, AT5G28720, AT5G32440, AT5G32470, AT5G33280, AT5G35180, AT5G35300, AT5G35370, AT5G35375, AT5G35430, AT5G35460, AT5G35530, AT5G35605, AT5G35610, AT5G35690,
AT5G35695, AT5G35930, AT5G35995, AT5G36000, AT5G36080, AT5G36130, AT5G36200, AT5G36240, AT5G36920, AT5G36980, AT5G37000, AT5G37030, AT5G37473, AT5G37620, AT5G37740, AT5G37790, AT5G37890, AT5G37950, AT5G38020, AT5G38090, AT5G38195, AT5G38314, AT5G38350, AT5G38550, AT5G38620,
AT5G38710, AT5G38750, AT5G38790, AT5G38830, AT5G38910, AT5G38940, AT5G39030, AT5G39080, AT5G39220, AT5G39230, AT5G39471, AT5G39530, AT5G39560, AT5G39570, AT5G39970, AT5G40000, AT5G40140, AT5G40600, AT5G40790, AT5G40810, AT5G40900, AT5G41071, AT5G41300, AT5G41350, AT5G41580,
AT5G41614, AT5G41761, AT5G41810, AT5G41890, AT5G42146, AT5G42203, AT5G42232, AT5G42235, AT5G42500, AT5G42591, AT5G42640, AT5G42690, AT5G42840, AT5G43190, AT5G43400, AT5G43401, AT5G43420, AT5G43450, AT5G43455, AT5G43460, AT5G43710, AT5G43830, AT5G43870, AT5G43920, AT5G44080,
AT5G44250, AT5G44360, AT5G44380, AT5G44440, AT5G44562, AT5G44572, AT5G44680, AT5G44705, AT5G44710, AT5G44820, AT5G44860, AT5G44970, AT5G44990, AT5G45095, AT5G45240, AT5G45275, AT5G45310, AT5G45350, AT5G45360, AT5G45470, AT5G45475, AT5G45630, AT5G45670, AT5G45690, AT5G45700,
AT5G45960, AT5G45990, AT5G46040, AT5G46070, AT5G46670, AT5G46900, AT5G47060, AT5G47160, AT5G47180, AT5G47350, AT5G47380, AT5G47430, AT5G47435, AT5G47480, AT5G47890, AT5G47940, AT5G47970, AT5G47980, AT5G48110, AT5G48700, AT5G48900, AT5G48960, AT5G48970, AT5G48980, AT5G49200,
AT5G49210, AT5G49215, AT5G49390, AT5G49470, AT5G50345, AT5G50410, AT5G50420, AT5G50423, AT5G50801, AT5G50840, AT5G50915, AT5G51030, AT5G51105, AT5G51260, AT5G51380, AT5G51650, AT5G51770, AT5G51812, AT5G51845, AT5G51910, AT5G52150, AT5G52160, AT5G52280, AT5G52610, AT5G52750,
AT5G52840, AT5G53100, AT5G53410, AT5G53490, AT5G53500, AT5G53570, AT5G53780, AT5G54145, AT5G54200, AT5G54215, AT5G54350, AT5G54360, AT5G54400, AT5G54410, AT5G54420, AT5G54520, AT5G54630, AT5G54660, AT5G55040, AT5G55180, AT5G55400, AT5G55410, AT5G55750, AT5G55856, AT5G56390,
AT5G56430, AT5G56590, AT5G56610, AT5G56975, AT5G57060, AT5G57610, AT5G57710, AT5G57815, AT5G58412, AT5G58530, AT5G58830, AT5G59000, AT5G59050, AT5G59055, AT5G59100, AT5G59350, AT5G59410, AT5G60090, AT5G60390, AT5G60553, AT5G60710, AT5G60945, AT5G60964, AT5G61260, AT5G61290,
AT5G61560, AT5G61720, AT5G61970, AT5G62200, AT5G62260, AT5G62350, AT5G62360, AT5G62420, AT5G62560, AT5G62620, AT5G62760, AT5G62770, AT5G62780, AT5G63087, AT5G63135, AT5G63170, AT5G63180, AT5G63230, AT5G63250, AT5G63260, AT5G63680, AT5G63710, AT5G63940, AT5G64030, AT5G64090,
AT5G64590, AT5G64710, AT5G64816, AT5G64850, AT5G64870, AT5G64880, AT5G64910, AT5G65305, AT5G65320, AT5G65360, AT5G65370, AT5G65440, AT5G65470, AT5G65480, AT5G65820, AT5G65880, AT5G65925, AT5G66220, AT5G66230, AT5G66370, AT5G66440, AT5G66658, AT5G66710, AT5G66950, AT5G67340,
AT5G67620, ATBCAT-5, ATCSLB05, ATERDJ2A, ATERDJ3B, ATGA2OX3, ATM, ATM1, ATML1, ATMS1, AtMYB103, ATP3, ATPK7, ATS2, ATSYP24, ATSYTF, ATUBC2-1, ATX1, ATXR2, AUF2, AUG2, AVP1, AXL, AZG2, B ALPHA,
B70, BAM7, BAS1, BASL, BBX12, BBX14, BBX15, BBX28, BBX31, BCAT-1, BCAT3, BETA-TIP, BETA-VPE, BETAG4, BG1, BGAL1, BGAL14, BGAL9, BGLU1, BGLU16, BGLU18, BGLU21, BGLU22, BGLU46, BHLH101,
BIM1, BIN2, BIP1, BLH5, BPEp, BRC1, BRCC36A, BRD4, BRG3, BRI1, BRS1, BST1, BSU1, BTS, BUB3.2, bZIP16, BZIP17, bZIP44, BZIP60, BZIP61, bZIP75, BZS1, c-NAD-MDH2, CAD2, CAD6,
CAD9, CAF1, CAM3, Cand2, Cand3, CASP3, CAT6, CBF1, CBL8, CBSX4, CCB4, CCR1, CCR3, CCS52A2, CDC2, CDC20.3, CDF2, CDF3, CDKB1;2, CDKE;1, CDPK9, CDS5, CDT1A, CEP1, CERK1,
CESA2, CEST, CHR40, CHX25, CHX6A, CIA2, CID7, CID9, CIP1, CIP7, CIPK17, CIPK25, CIPK4, CKI1, CKL13, ckl5, CKL6, ckl8, CLE12, CLE20, CLE27, CLE6, CLE8, CLH1, CLO4,
CLPP4, CML23, CMT1, CNBT1, CNGC18, CNX3, COV1, CP1, CPK15, CPK20, CPK25, CPK4, CPL3, cPT4, cPT5, CR4, CRC, CRCK2, CRF3, CRK, CRK3, CRK37, CRK39, CRY1, CSLA11,
CSLA14, CSLB01, CSLB06, CSLC12, CSLD6, CSLG2, CSLG3, CSN5B, CSN6B, CSY3, CVP2, cwINV4, CWLP, CXE16, CYB-1, CYC3B, CYCA2;3, CYCA3;4, CYCB2;1, CYCD3;2, CYCD3;3, CYCD5;1, CYCD6;1, CYCH;1, CYCP4;1,
CYP705A1, CYP705A33, CYP705A5, CYP710A1, CYP711A1, CYP71A25, CYP71B14, CYP71B19, CYP71B2, CYP71B35, CYP71B37, CYP724A1, CYP76C3, CYP77B1, CYP78A5, CYP78A6, CYP79B3, CYP81D5, CYP81D6, CYP82C4, CYP86A2, CYP86A4, CYP90D1, CYP94B1, CYP96A10,
CYP96A2, CYP96A3, CYP97B3, CYT1, DA1, DAF1, DBP1, DD46, DDB2, DDF1, DEAR3, DEG14, DELTA-VPE, DGK1, DGK7, DHS1, DIN9, DJ1F, DL1D, DME, DML2, DML3, DND1, DOG1, DPBF2,
DRB2, DRB5, DREB1A, DRM3, DRNL, DRT100, DTA2, DTX35, DUF5, DUF6, DXPS1, EB1B, EBF2, ECA2, ECA4, ECHIA, ECT5, EDA11, EDA39, EDA40, EDR2, EDS16, EDS5, EIF2 BETA, EIF3A,
eIFiso4G2, EIN3, EIR1, ELO1, ELP1, emb1441, emb2734, emb2739, EMB3010, EMB3129, EMB3135, EME1B, EML2, ENODL11, ENP, ENT6, EOL1, EP3, EPF1, ERD2, ERF-1, ERF4, ERF53, ESB1, ESC,
ETC1, ETC2, EXLA3, EXO70H5, EXO70H7, EXO70H8, EXPA1, EXPA2, EXPA23, EXPA8, EXPA9, EXPB2, FAH1, FAR1, FAR6, FAR8, FBL17, FBS1, FBS4, FC1, FH4, Fh5, FH8, FHY3, FIP37,
FLA1, FLA13, FLA5, FLA7, FLC, FMO, FOLB1, FOLB3, FUC95A, FUG1, FUR1, FUS6, FUT5, FVE, G18F, G6PD1, GA20OX1, GA20OX2, GA2OX7, GA3OX3, GAE1, GAE2, GAE3, GAE6, GAI,
GALS2, GAMT2, GATA11, GATA26, GATL10, GATL3, GATL6, GATL7, GAUT14, GAUT15, GBF6, GDU2, GDU4, GH9A1, GH9B12, GH9C2, GILT, GLC, GLE1, GLN1.3, GLP5, GLR5, GLX2-1, GLYI8, GME,
GMII, GolS4, GolS5, GPAT4, GPAT7, GPDHC1, GPT1, GRF1, GRF11, GRF8, GRP-3, GRP23, GRP5, GRX480, GRXS17, GSK1, GSL05, GSL8, GSTU7, GT2, GTB1, GTC2, GulLO1, GUS1, HB-2,
HB-3, HB-7, HB17, HB21, HB28, HB31, HB33, HB34, HB40, HBP1, HCD1, HDA7, HDG10, HDG11, HDG2, HDG8, HHP4, HHP5, HIK, HIPL2, HIR1, HIS1-3, HIT3, HKL3, HLS1,
HMA3, HMG1, HMGS, HMT-1, HPL1, HPR3, HRB1, HS1, HSD2, HSD6, HSFA1D, HSP17.4, HSP70, HTA11, HTA12, HTH, HVA22E, HVA22F, HWS, HXK2, HY2, HYD1, IAA33, IAA9, IAMT1,
IBR5, IBS1, ICDH, ICK3, IDD11, IDD2, IDH-IV, IGPD, IIL1, ILP1, INT2, IPP1, IPT8, IQD10, IQD16, IQD29, IQD31, IRX14, IWS2, J11, J2, JAL33, JAL34, JAZ3, KAI2,
KAN3, KAT3, KCR2, KCS13, KCS3, KCS8, Kin3, KOB1, KRP2, KT2, KUP6, LAC3, LAC5, LACS2, LARP1a, LBD10, LBD13, LBD19, LBD20, LBD35, LBD4, LBD5, LBD8, LBD9, LCR13,
LCR17, LCR19, LCR21, LCR22, LCR24, LCR28, LCR29, LCR32, LCR35, LCR36, LCR38, LCR39, LCR40, LCR41, LCR42, LCR45, LCR49, LCR5, LCR58, LCR62, LCR67, LCR72, LCR75, LCR84, LCR86,
LEC2, LEJ2, LGO, LHCB2.1, LHT1, LHT7, LHY, LINC1, LINC4, LNG1, LOG1, LOH2, LOV1, LPAT4, LPLAT2, LPPepsilon2, LRB3, LRE, LRL1, LSH7, LTP4, LTPG1, LTPG2, LURE1.1, LYK3,
LysoPL2, MAC3B, MAKR6, MAP65-1, MAP70-2, MAPKKK19, MAPKKK20, MAPKKK21, MAPKKK7, MBD11, MBR2, MCT1, MDAR4, MEA, MEE56, MEE62, MES10, MES18, MGT1, MIF1, MIF3, MIR159b, MIR159c, MIR163, MIR169c,
MIR172b, MIR390a, MIR390b, MIR395c, MIR404, MIR407, MIR822, MIR866, MIR869, MIS12, MKK6, MKK7, MKP1, ML2, MLO4, MLP168, MMZ1, MNS2, MOT1, MPK19, MSH5, MSI3, MSL6, MSR2, MTM2,
MTO1, MTO3, MUB1, MUB6, MUM4, MUR1, MYB102, MYB11, MYB111, MYB113, MYB117, MYB15, MYB17, MYB2, MYB21, MYB22, MYB34, MYB40, MYB42, MYB47, MYB5, MYB54, MYB55, MYB6, MYB70,
MYB76, MYB98, MYR1, NAC015, NAC042, NAC047, NAC050, NAC058, NAC070, NAC080, NAC1, NAI1, NAI2, NAK, NAM, NAPRT2, NAS4, NEK6, NET1C, NET3A, NET4A, NET4B, NF-YA6, NF-YC6, NF-YC9,
NG1, NGA1, NGA2, NHL3, NIC3, NIG, NIK2, NLP7, NOGC1, NPG1, NPGR2, NPR1, NPR3, NPSN11, NRAMP6, NRP2, NST1, NUDT18, NUDT4, NUDX1, NUDX27, NUP155, OCT6, OEP37, OFP14,
OFP15, OFP18, ORC3, ORP1B, ORP1C, ORP3C, ORP4C, OST1, OTP51, OTP82, OVA6, PAB3, PAF2, PAH2, PAL4, PAO4, PAP1, PAP15, PAP29, PAP8, PARVUS, PAS1, PAS2, PATL1, PBB1,
PBRP, PC1, PCN, PDE338, PDF1, PDF2, PDF2.5, PDH-E1 BETA, PDIL1-3, PEP7, PERK1, PERK9, PFD5, PFK1, PFK6, PFN2, PGL34, PHO1, PHOT2, PHR2, PHS1, PI, PIF3, PIF4, PIL6,
PIN6, PIP2;4, PIP5K9, PIRL4, PK3, PLDBETA2, PLDEPSILON, PLDGAMMA1, PLDGAMMA3, PLL1, PLP9, PLPB, PLT1, PLT2, PMD2, PME2, PME3, PNG1, PNM1, PnsB5, POK1, POP1, PP2-A13, PP2-A3, PP2-B4,
PP2A-1, PP2C74, PPa4, PPC4, PPI2, PPOX, PRA1.H, PRA7, PRF1, PROPEP6, PRR9, PRT6, PSBTN, PSKR1, PSRP3/1, PSY, PTAC16, PTB3, PTI1-4, PTR4, PUB17, PUB8, PUB9, PUM10, PUM13,
PUM15, PUM4, PUM7, PUP4, PUX1, PUX4, PWD, PXN, QRT1, QRT2, QUL1, QWRF2, RABA1b, RABA1g, RABA5b, RABA5d, RABG1, RABG3d, RABG3E, RAD23B, RAD23D, RALFL10, RALFL13, RALFL21, RALFL24,
RALFL34, RALFL5, RAN1, RAN4, RANGAP2, RAP2.10, RAP2.9, RAT5, RAV2, RBE, RBL3, RBP47C, RD21A, RECQL2, REF6, REV, RGE1, RGF1, RGLG4, RGP1, RGP2, RGTA2, RGXT1, RH8, RHA2A,
RHB1A, RHD1, RHD6, RHM1, RIC7, RIN13, RING, RIP5, RKD1, RKD3, RKD4, RL6, RLK, RLP21, RLP26, RLP44, RLP46, RMA1, RNS1, ROC7, ROPGEF1, ROPGEF4, ROPGEF5, ROS3, ROT3,
RPA1A, RPA70C, RPI2, RPK2, RPT2a, RR13, RR17, RR19, RR21, RRF, RRP41L, RSL1, RSR4, RTFL12, RTFL19, RTFL20, RTFL3, RTFL6, RVE2, RXF12, SAB, SAG20, SAG21, SAM-2, SAR2,
SAY1, SBT1.3, SBT4.13, SCA3, SCAMP4, SCAMP5, SCD1, SCL13, SCL30, SCN1, scpl22, SCPL32, scpl44, SCR, SCRL11, SCRL17, SCRL19, SCRL2, SCRL26, SCRL4, SCRL8, SD2-5, SDE3, SDG21, SDHAF2,
SDP6, SDR2, SEC, SERK5, SETH3, SFC, SFGH, SFH3, SHB, SHM6, SHP2, SIS3, SK16, SKIP2, sks16, SKS6, SLP3, SMG7, SMO1-2, SMT2, SNF7.2, SNL4, SnRK1.3, SNRK2.5, SNRK2.7,
SOG1, SOT7, SPA2, SPC98, SPH1, SPL9, SPO11-2, SPS2F, SQE2, SRF5, SRF6, SRF7, SRF8, SRO4, SRS5, SRT1, SS2, STI, STIPL1, STK, STOP1, STP1, STP4, STS, STY2,
STY46, STY8, SUC2, SUN1, SUP, SUS1, SUS5, SUVH2, SUVH7, SVB, SVL1, SWEET17, SWEET7, SWEET8, SWP, SYP111, SYP31, SYP52, TAA1, TAR1, TBL14, TBL19, TBL23, TBL24, TBL26,
TBL3, TBL34, TBL38, TBL45, TBL8, TBP1, TBP2, TCP14, TDR1, TED3, TET15, TFIIB, TI2, TIC, TIF3H1, TIFY10B, TLP1, TLP2, TLP9, TMM, TNO1, TOC64-III, TOPP8, TPK2, TPPF,
TPR3, TPS04, TPS14, TPS4, TPS8, TRFL1, TRFL10, TRM10, TRM11, TRM12, TRM17, TRM19, TRM21, TRM26, TRM8, TRN1, TRO, TRZ1, TS1, TSC10B, TSL, TT1, TT16, TT8, TTG2,
TTL1, TTL3, TTL4, TUA5, TUB8, Tudor2, TXR1, TZP, UAP56a, UBC22, UBC31, UBC4, UBP12, UBP13, UBP23, UBP3, UBP9, UBQ14, UCL1, UGT72E1, UGT72E3, UGT75B2, UGT84A1, UGT84B2, UGT85A3,
UGT88A1, UMAMIT17, UMAMIT30, UMAMIT32, UMAMIT4, UMAMIT46, UNE12, UPL7, UPS5, URO, USPL1, UVR8, UXS4, VAB3, VAMP725, VHA-A1, VHA-A2, VHA-A3, VIIIA, VIM2, VIM4, VLN4, VOZ1, VSR2, VSR4,
VTC5, WAG2, WAVE2, WAVE5, WDL1, WIH1, WIP3, WIT2, WOX8, WPP2, WRKY10, WRKY12, WRKY17, WRKY18, WRKY24, WRKY4, WRKY46, WRKY49, WRKY6, WRKY72, WSD1, WSIP2, XGD1, XLG3, XPB2,
XPO1A, XPO1B, XRI1, XRN4, XTH1, XTH16, XTH29, XTH4, XTH6, XXT3, XYL1, XYP1, XYP2, Y14, YAB2, YAB5, YLS5, YSL8, YUC4, YUC5, YUC7, ZCF61, ZFN2, ZFP10, ZFP6,
ZIFL2
